quetiapine BOSS
Homo sapiens, Enrichr library DSigDB

Set type: genes related to a drug: targets, kinase assay hits, perturbation signatures and literature links
Resource: http://tanlab.ucdenver.edu/DSigDB/DSigDBv1.0/

Genes (31):
AATF, ABHD5, ACHE, BDNF-AS, CDT1, CHRM4, CYGB, CYP2C8, CYP3A4, DDR2, DRD1, DRD2, DRD3, ESR1, FGA, HLP, HTR1A, HTR1D, HTR1E, HTR1F, HTR2A, HTR4, INS, MAOB, NNT,
PLIN5, POMC, PRL, TACR2, TDP1, TNFRSF13C
